precatalytic spliceosome
Caenorhabditis elegans, Gene Ontology annotations

A spliceosomal complex that is formed by the recruitment of a preassembled U5-containing tri-snRNP to the prespliceosome. Although all 5 snRNPs are present, the precatalytic spliceosome is catalytically inactive. The precatalytic spliceosome includes many proteins in addition to those found in the associated snRNPs.

Identifier: GO:0071011
Parent terms: is a spliceosomal complex
Child terms with annotated genes: U2-type precatalytic spliceosome (2)
Aspect: cellular component
Evidence codes: IBA biological aspect of ancestor

Genes annotated directly: part of, IBA (24):
- F40F8.11 (NADAR domain-containing protein)
- gut-2 (U6 snRNA-associated Sm-like protein LSm2)
- lsm-3 (U6 snRNA-associated Sm-like protein LSm3)
- lsm-8 (U6 snRNA-associated Sm-like protein LSm8)
- phf-5 (PHD finger-like domain-containing protein 5A)
- prp-31 (U4/U6 small nuclear ribonucleoprotein Prp31)
- prp-38 (Pre-mRNA-splicing factor 38)
- prp-4 (Pre-mRNA processing factor 4 (PRP4)-like domain-containing protein)
- rbm-42 (RNA-binding protein 42)
- rbmx-2 (RRM domain-containing protein)
- rnp-7 (U1 small nuclear ribonucleoprotein 70 kDa)
- sap-49 (Splicing factor 3B subunit 4)
- sftb-2 (PSP proline-rich domain-containing protein)
- smu-1 (Smu-1 suppressor of mec-8 and unc-52 protein)
- snr-1 (Small nuclear ribonucleoprotein Sm D3)
- snr-3 (Sm domain-containing protein;putative small nuclear ribonucleoprotein Sm D1)
- snr-4 (putative small nuclear ribonucleoprotein Sm D2)
- snr-6 (putative small nuclear ribonucleoprotein E)
- snr-7 (putative small nuclear ribonucleoprotein G)
- snrp-27 (U4/U6.U5 small nuclear ribonucleoprotein 27 kDa protein)
- snu-13 (Small nuclear ribonucleoprotein associated homolog 13)
- snu-66 (SNU66/SART1 family protein)
- wbp-4 (U1-type domain-containing protein)
- Y108G3AL.2 (Pre-mRNA-splicing factor 38)

Further genes annotated to more specific terms (1):
lsm-4
